# iron chaperone activity

Organism: Dictyostelium discoideum
Source: Gene Ontology annotations
Aspect: molecular function
Evidence codes: IBA biological aspect of ancestor

Directly binding to and delivering iron ions to a target protein.

Genes annotated directly (1):
- fxn (hypothetical protein): enables, IBA

Identifier: GO:0034986
Synonyms: iron carrier activity
Parent terms: is a metallochaperone activity
